Disease: severe hemophilia A
Species: Homo sapiens
Database: GenCC gene-disease validity submissions
Identifier: MONDO:0015719

Genes (1):
- F8 (coagulation factor VIII): supportive (x-linked, Orphanet) PMID:20301578
